GOMF_O_METHYLTRANSFERASE_ACTIVITY
Homo sapiens, MSigDB 2026.2.Hs, GO molecular function

O-methyltransferase activity

Exact source: GO:0008171

Members (22):
ASMTL, CMTR1, ASMT, FTSJ3, PCMTD1, COMT, ICMT, LCMT1, BCDIN3D, DCPH1, FBL, CMTR2, HENMT1, PCMTD2, PCMT1, FBLL1, MEPCE, COQ3, MRM1, MRM2, COMTD1, MRM3
